Organism: Homo sapiens
Source: Enrichr library Rummagene transcription factors
Set type: gene sets mined from supplementary tables of open-access papers
Resource: https://rummagene.com/

Genes (144):
- ATXN3 (ataxin 3)
- POLE2 (DNA polymerase epsilon 2, accessory subunit)
- PPIE (peptidylprolyl isomerase E)
- RAD52 (RAD52 DNA repair protein)
- POLR2F (RNA polymerase II, I and III subunit F)
- ELOA (elongin A)
- POLR2J2 (RNA polymerase II subunit J2)
- CUL4B (cullin 4B)
- YY1 (YY1 transcription factor)
- POLR2E (RNA polymerase II, I and III subunit E)
- POLR2A (RNA polymerase II subunit A)
- FANCC (FA complementation group C)
- POLD2 (DNA polymerase delta 2, accessory subunit)
- POLR2L (RNA polymerase II, I and III subunit L)
- ACTR8 (actin related protein 8)
- RUVBL1 (RuvB like AAA ATPase 1)
- HUS1B (HUS1 checkpoint clamp component B)
- ACTL6A (actin like 6A)
- PIAS1 (protein inhibitor of activated STAT 1)
- POLR2H (RNA polymerase II, I and III subunit H)
- PCNA (proliferating cell nuclear antigen)
- UBE2V2 (ubiquitin conjugating enzyme E2 V2)
- MCRS1 (microspherule protein 1)
- RFC5 (replication factor C subunit 5)
- RFC1 (replication factor C subunit 1)
- COPS7A (COP9 signalosome subunit 7A)
- POLE (DNA polymerase epsilon, catalytic subunit)
- RPA1 (replication protein A1)
- NTHL1 (nth like DNA glycosylase 1)
- ISY1-RAB43 (ISY1-RAB43 readthrough)
- PNKP (polynucleotide kinase 3'-phosphatase)
- HMGB1 (high mobility group box 1)
- MMS19 (MMS19 cytosolic iron-sulfur assembly component)
- TP53 (tumor protein p53)
- CHD1L (chromodomain helicase DNA binding protein 1 like)
- POLR2G (RNA polymerase II subunit G)
- PIAS3 (protein inhibitor of activated STAT 3)
- POLE3 (DNA polymerase epsilon 3, accessory subunit)
- POLR2B (RNA polymerase II subunit B)
- ERCC4 (ERCC excision repair 4, endonuclease catalytic subunit)
- GTF2H2 (general transcription factor IIH subunit 2)
- COPS7B (COP9 signalosome subunit 7B)
- ELOB (elongin B)
- ERCC2 (ERCC excision repair 2, TFIIH core complex helicase subunit)
- TCEA1 (transcription elongation factor A1)
- COPS3 (COP9 signalosome subunit 3)
- LIG3 (DNA ligase 3)
- POLD4 (DNA polymerase delta 4, accessory subunit)
- MNAT1 (MNAT1 component of CDK activating kinase)
- GTF2H1 (general transcription factor IIH subunit 1)
- XAB2 (XPA binding protein 2)
- POLR2J3 (RNA polymerase II subunit J3)
- CDK7 (cyclin dependent kinase 7)
- BRCA2 (BRCA2 DNA repair associated)
- RPA3 (replication protein A3)
- LIG1 (DNA ligase 1)
- SIRT1 (sirtuin 1)
- GTF2H5 (general transcription factor IIH subunit 5)
- POLR2I (RNA polymerase II subunit I)
- ERCC1 (ERCC excision repair 1, endonuclease non-catalytic subunit)
- LIG4 (DNA ligase 4)
- BRIP1 (BRCA1 interacting DNA helicase 1)
- POLL (DNA polymerase lambda)
- SUMO1 (small ubiquitin like modifier 1)
- RBX1 (ring-box 1)
- NFRKB (nuclear factor related to kappaB binding protein)
- PRPF19 (pre-mRNA processing factor 19)
- OGG1 (8-oxoguanine DNA glycosylase)
- COPS6 (COP9 signalosome subunit 6)
- RFC4 (replication factor C subunit 4)
- HUS1 (HUS1 checkpoint clamp component)
- RAD23A (RAD23 nucleotide excision repair protein A)
- POLR2C (RNA polymerase II subunit C)
- INO80 (INO80 complex ATPase subunit)
- SLX4 (SLX4 structure-specific endonuclease subunit)
- CETN1 (centrin 1)
- XPC (XPC complex subunit, DNA damage recognition and repair factor)
- POLR2J (RNA polymerase II subunit J)
- TFPT (TCF3 fusion partner)
- RFC2 (replication factor C subunit 2)
- ERCC3 (ERCC excision repair 3, TFIIH core complex helicase subunit)
- UBE2NL (ubiquitin conjugating enzyme E2 N like (gene/pseudogene))
- RAD23B (RAD23 nucleotide excision repair protein B)
- RPA2 (replication protein A2)
- XRCC1 (X-ray repair cross complementing 1)
- UBB (ubiquitin B)
- INO80C (INO80 complex subunit C)
- CUL3 (cullin 3)
- DDB1 (damage specific DNA binding protein 1)
- POLK (DNA polymerase kappa)
- UBA52 (ubiquitin A-52 residue ribosomal protein fusion product 1)
- CETN2 (centrin 2)
- PARP2 (poly(ADP-ribose) polymerase 2)
- EP300 (EP300 lysine acetyltransferase)
- AQR (aquarius intron-binding spliceosomal factor)
- INO80E (INO80 complex subunit E)
- GTF2H4 (general transcription factor IIH subunit 4)
- ERCC5 (ERCC excision repair 5, endonuclease)
- COPS5 (COP9 signalosome subunit 5)
- RNF111 (ring finger protein 111)
- GTF2H3 (general transcription factor IIH subunit 3)
- PARP1 (poly(ADP-ribose) polymerase 1)
- GPS1 (G protein pathway suppressor 1)
- UBE2N (ubiquitin conjugating enzyme E2 N)
- ERCC6 (ERCC excision repair 6, chromatin remodeling factor)
- DDB2 (damage specific DNA binding protein 2)
- GTF2E2 (general transcription factor IIE subunit 2)
- CUL5 (cullin 5)
- UBE2I (ubiquitin conjugating enzyme E2 I)
- POLR2D (RNA polymerase II subunit D)
- ERCC8 (ERCC excision repair 8, CSA ubiquitin ligase complex subunit)
- CUL4A (cullin 4A)
- POLE4 (DNA polymerase epsilon 4, accessory subunit)
- HMGN1 (high mobility group nucleosome binding domain 1)
- XPA (XPA, DNA damage recognition and repair factor)
- RFC3 (replication factor C subunit 3)
- POLD1 (DNA polymerase delta 1, catalytic subunit)
- COPS2 (COP9 signalosome subunit 2)
- SUMO3 (small ubiquitin like modifier 3)
- ZNF830 (zinc finger protein 830)
- RPS27A (ribosomal protein S27a)
- CCNH (cyclin H)
- UBC (ubiquitin C)
- GTF2H2C_2 (GTF2H2 family member C, copy 2)
- COPS4 (COP9 signalosome subunit 4)
- ELL (elongation factor for RNA polymerase II)
- ELOC (elongin C)
- USP7 (ubiquitin specific peptidase 7)
- COMMD1 (copper metabolism domain containing 1)
- SLC30A9 (solute carrier family 30 member 9)
- POLD3 (DNA polymerase delta 3, accessory subunit)
- USP45 (ubiquitin specific peptidase 45)
- UVSSA (UV stimulated scaffold protein A)
- ACTB (actin beta)
- COPS8 (COP9 signalosome subunit 8)
- KAT7 (lysine acetyltransferase 7)
- ACTR5 (actin related protein 5)
- FAN1 (FANCD2 and FANCI associated nuclease 1)
- INO80B (INO80 complex subunit B)
- SUMO2 (small ubiquitin like modifier 2)
- GTF2H2C (GTF2H2 family member C)
- INO80D (INO80 complex subunit D)
- POLR2K (RNA polymerase II, I and III subunit K)
- ISY1 (ISY1 spliceosome associated protein)

Set: PMC8785952-Table 2.Xlsx-2 NER-NER NR1H2
Study: PMC8785952
